glomerular endothelial cell
Homo sapiens, Harmonizome dataset TISSUES Text-mining Tissue Protein Expression Evidence Scores

Set type: tissue
Association: protein-tissue associations from automated text-mining of biomedical literature
Measurement: association by text-mining

Genes (139):
NPHS1, THY1, STX2, ICAM1, MAGI1, NOS3, ALB, VEGFA, ST8SIA2, VWF, SELE, TGFB1, PLEKHH2, PPP1R16B, CRIM1, PPP1R16A, VCAM1, SH2D4A, ANGPT1, ESAM, SYNPO, CCL2, COL4A3, TNF, F8,
CLIC5, ACE, EHD3, FLT1, FN1, NPHS2, CD46, ADAMTS13, STX1A, SEMA3A, GEN1, HBA1, HBA2, SUMO4, CDH5, BGN, EDN1, BAG4, LUM, PDGFB, SEMA3F, EDNRA, SLC29A4, SELL, ANGPT2,
IL1B, DNPEP, STRADA, USE1, MPV17, TGFBR2, THBD, ATG3, FMOD, BAMBI, PLCE1, DCN, LAMB2, NRP1, EIF2AK2, CD2AP, GLB1, LRP2, PRKCD, PTPRU, FGFBP1, GJA5, ANXA7, IFNB1, SDC2,
LAMP2, SULF2, SELP, CADM1, PLA2R1, ERV3-1, PRCP, PREP, F3, SEMA3C, ALOX5, NFKBIA, LEPR, GLA, VASH1, EGFL7, ANGPTL3, PTPRO, LAMA5, C5AR1, FGF2, LTBP1, DDN, RYK, SCAI,
KDR, BCL2A1, CD79A, IL6, NDST1, CXCL8, MPO, KIRREL1, STAP2, LARS1, SULF1, SMAD3, AKT1, TGFBR1, CX3CL1, TNFRSF25, MSN, CDKN1B, MAPK1, HPSE, SERPINA4, INS, CXCL10, CCL5, TRPC6,
SDHAF2, EPAS1, SOD2, ACE2, GPC1, EDNRB, RARA, MIR223, CCR2, SORT1, NPTN, CASP3, OCLN, RAMP3
